nocturnal asthma
Homo sapiens, Alliance of Genome Resources disease annotations

A chronic asthma that is characterized by significant decline in pulmonary function and increase of airway inflammation at night. During sleep, recumbent posture causes a reduction in the lung volumes, respiratory muscle tone, and lung compliance. The overnight physiological abnormalities include: increased airway inflammation and decreased steroid responsiveness, increased pulmonary capillary blood volume, functional differences in blood/air volume ratios and mechanical coupling of the parenchyma to the airways.

Identifier: DOID:0080826
Parent terms: is a chronic asthma
Evidence codes: IAGP association of genotype and phenotype

Associated genes (2):
- NPSR1 (neuropeptide S receptor 1): implicated, IAGP PMID:30927345
- RORA (RAR related orphan receptor A): implicated, IAGP PMID:30927345
